Disease: cholesterol-ester transfer protein deficiency
Species: Homo sapiens
Database: Rat Genome Database disease ontology annotations
Description: A lipid metabolism disorder characterized by elevated levels of alpha-lipoprotein in the blood.
Identifier: DOID:0111368
Synonyms: CEPT deficiency; CETP deficiency; Cholesteryl Ester Transfer Protein Deficiency; familial hyperalphalipoproteinemia; hyperalphalipoproteinemia
Parent terms: is a Hyperlipoproteinemias
Child terms with annotated genes: hyperalphalipoproteinemia 1 (1); apolipoprotein C-III deficiency (3)
Evidence codes: IAGP association of genotype and phenotype

Genes annotated directly (3):
- APOC3 (apolipoprotein C3): IAGP from ClinVar PMID:24941081
- SCARB1 (scavenger receptor class B member 1): IAGP from ClinVar PMID:25741868
- CETP (cholesteryl ester transfer protein): IAGP from ClinVar PMID:25741868

Further genes annotated to more specific terms (2):
- APOA1 (apolipoprotein A1)
- ABCA1 (ATP binding cassette subfamily A member 1)
